Organism: Homo sapiens
Source: Harmonizome
Protein-protein interactions inferred from membership in complexes

TSC22D4: NRBP1
  TSC22 domain family, member 4. TSC22D4 is a member of the TSC22 domain family of leucine zipper transcriptional regulators (see TSC22D3; MIM 300506) (Kester et al., 1999 [PubMed 10488076]; Fiorenza et al., 2001 [PubMed 11707329]).[supplied by OMIM, Mar 2008] (NCBI Entrez Gene Database, 81628)
FRYL: MAPRE1, ERC2, H2BC3, WNK1, E4F1, TTC7A
  FRY-like.  (NCBI Entrez Gene Database, 285527)
RBP7: EIF3L, RELCH, NSUN5P1, POLR1B, DDX47, LOC100130283
  retinol binding protein 7, cellular. Due to its chemical instability and low solubility in aqueous solution, vitamin A requires cellular retinol-binding proteins (CRBPs), such as RBP7, for stability, internalization, intercellular transfer, homeostasis, and metabolism.[supplied by OMIM, May 2004] (NCBI Entrez Gene Database, 116362)
NOL11: UTP15
  nucleolar protein 11.  (NCBI Entrez Gene Database, 25926)
YPEL5: RANBP9
  yippee-like 5 (Drosophila).  (NCBI Entrez Gene Database, 51646)
IPO11: IGF2BP2, FLG, CPD, CRTC1, BPHL
  importin 11. Importins, including IPO11, are a members of the karyopherin/importin-beta family of transport receptors (see KPNB1; 602738) that mediate nucleocytoplasmic transport of protein and RNA cargoes (Plafker and Macara, 2000 [PubMed 11032817]).[supplied by OMIM, Sep 2008] (NCBI Entrez Gene Database, 51194)
DPY30: ASH2L, RBBP5
  dpy-30 homolog (C. elegans). DPY30 is a component of a Set1-like multiprotein histone methyltransferase complex (Cho et al., 2007 [PubMed 17500065]).[supplied by OMIM, May 2008] (NCBI Entrez Gene Database, 84661)
FAM21A: WASHC5
  family with sequence similarity 21, member A.  (NCBI Entrez Gene Database, 387680)
RRP12: BYSL, DOCK5, DDHD2, ADAMTS10, CIZ1, CA9
  ribosomal RNA processing 12 homolog (S. cerevisiae).  (NCBI Entrez Gene Database, 23223)
ARMC8: RANBP10, RANBP9, GID8
  armadillo repeat containing 8.  (NCBI Entrez Gene Database, 25852)
KCTD20: BTBD10, DPYSL2
  potassium channel tetramerization domain containing 20.  (NCBI Entrez Gene Database, 222658)
EAF1: AFF4, ELL2, MLLT1, AFF1, CCNT1
  ELL associated factor 1.  (NCBI Entrez Gene Database, 85403)
ANKRD28: PPP6C, ANKRD52, PPP6R1, PPP6R3
  ankyrin repeat domain 28.  (NCBI Entrez Gene Database, 23243)
ZNF592: ZMYND8, ZNF687
  zinc finger protein 592. This gene is thought to play a role in a complex developmental pathway and the regulation of genes involved in cerebellar development. Mutations in this gene have been associated with autosomal recessive spinocerebellar ataxia. [provided by RefSeq, Jan 2011] (NCBI Entrez Gene Database, 9640)
PIH1D1: URI1
  PIH1 domain containing 1.  (NCBI Entrez Gene Database, 55011)
TCEA1: NKAIN3, UBQLN4, MINK1, IFT172, ARMC3
  transcription elongation factor A (SII), 1.  (NCBI Entrez Gene Database, 6917)
EML2: EML4
  echinoderm microtubule associated protein like 2.  (NCBI Entrez Gene Database, 24139)
NHSL1: SSBP4, NAIF1, PDZD2, PDPK1
  NHS-like 1.  (NCBI Entrez Gene Database, 57224)
GTPBP1: CNOT3
  GTP binding protein 1. This gene is upregulated by interferon-gamma and encodes a protein that is a member of the AGP11/GTPBP1 family of GTP-binding proteins. A structurally similar protein has been found in mouse, where disruption of the gene for that protein had no observable phenotype. [provided by RefSeq, Jul 2008] (NCBI Entrez Gene Database, 9567)
METTL5: TRMT112, PTBP2, P3H1
  methyltransferase like 5.  (NCBI Entrez Gene Database, 29081)
ERICH3: EIF3C
  glutamate-rich 3.  (NCBI Entrez Gene Database, 127254)
C1ORF112: FIGNL1
  chromosome 1 open reading frame 112.  (NCBI Entrez Gene Database, 55732)
ZNF687: ZMYND8, ZNF592, TSPYL2
  zinc finger protein 687.  (NCBI Entrez Gene Database, 57592)
CCP110: CEP97
  centriolar coiled coil protein 110kDa.  (NCBI Entrez Gene Database, 9738)
EIF4G3: CLINT1
  eukaryotic translation initiation factor 4 gamma, 3.  (NCBI Entrez Gene Database, 8672)
C17ORF59: DNAJC15
  chromosome 17 open reading frame 59.  (NCBI Entrez Gene Database, 54785)
DNM3: DNM2, PPP1R12A, SHANK1, ZNF292, AFG1L
  dynamin 3. This gene encodes a member of a family of guanosine triphosphate (GTP)-binding proteins that associate with microtubules and are involved in vesicular transport. The encoded protein functions in the development of megakaryocytes. Alternative splicing results in multiple transcript variants. [provided by RefSeq, May 2013] (NCBI Entrez Gene Database, 26052)
EIF3F: EIF3L
  eukaryotic translation initiation factor 3, subunit F.  (NCBI Entrez Gene Database, 8665)
SAP130: SIN3A, SUDS3, BRMS1, ARID4B, ARID4A, FOXK2
  Sin3A-associated protein, 130kDa. SAP130 is a subunit of the histone deacetylase (see HDAC1; MIM 601241)-dependent SIN3A (MIM 607776) corepressor complex (Fleischer et al., 2003 [PubMed 12724404]).[supplied by OMIM, Mar 2008] (NCBI Entrez Gene Database, 79595)
KIF5A: KIF5B, KLC2
  kinesin family member 5A. This gene encodes a member of the kinesin family of proteins. Members of this family are part of a multisubunit complex that functions as a microtubule motor in intracellular organelle transport. Mutations in this gene cause autosomal dominant spastic paraplegia 10. [provided by RefSeq, Jul 2008] (NCBI Entrez Gene Database, 3798)

Collection: NURSA Protein-Protein Interactions
